Organism: Homo sapiens
Source: Human Phenotype Ontology gene annotations

Genes with this phenotype in their diseases (14):
- ADAR (adenosine deaminase RNA specific): Aicardi-Goutières syndrome (ORPHA:51, very frequent)
- D2HGDH (D-2-hydroxyglutarate dehydrogenase): D-2-hydroxyglutaric aciduria 1 (OMIM:600721)
- ESAM (endothelial cell adhesion molecule): neurodevelopmental disorder with intracranial hemorrhage, seizures, and spasticity (OMIM:620371, 1/1)
- IFIH1 (interferon induced with helicase C domain 1): Aicardi-Goutières syndrome (ORPHA:51, very frequent)
- LSM11 (LSM11, U7 small nuclear RNA associated): Aicardi-Goutières syndrome (ORPHA:51, very frequent)
- PUS3 (pseudouridine synthase 3): Severe growth deficiency-strabismus-extensive dermal melanocytosis-intellectual disability syndrome (ORPHA:488627, frequent)
- RNASEH2A (ribonuclease H2 subunit A): Aicardi-Goutières syndrome (ORPHA:51, very frequent)
- RNASEH2B (ribonuclease H2 subunit B): Aicardi-Goutières syndrome (ORPHA:51, very frequent)
- RNASEH2C (ribonuclease H2 subunit C): Aicardi-Goutières syndrome (ORPHA:51, very frequent)
- RNU7-1 (RNA, U7 small nuclear 1): Aicardi-Goutières syndrome (ORPHA:51, very frequent)
- SAMHD1 (SAM and HD domain containing deoxynucleoside triphosphate triphosphohydrolase 1): Aicardi-Goutières syndrome (ORPHA:51, very frequent)
- SLC25A15 (solute carrier family 25 member 15): Hyperornithinemia-hyperammonemia-homocitrullinuria syndrome (ORPHA:415, occasional)
- TRAPPC9 (trafficking protein particle complex subunit 9): Intellectual disability-obesity-brain malformations-facial dysmorphism syndrome (ORPHA:352530, very frequent)
- TREX1 (three prime repair exonuclease 1): Aicardi-Goutières syndrome (ORPHA:51, very frequent)

Further genes annotated to more specific terms (2):
GAA, NOTCH3

Phenotype: Multifocal cerebral white matter abnormalities
Identifier: HP:0007052
Parent terms: is a Abnormal cerebral white matter morphology
Child terms with annotated genes: Multifocal hyperintensity of cerebral white matter on MRI (3)
